Organism: Rattus norvegicus
Source: Gene Ontology annotations
Aspect: molecular function
Evidence codes: IEA electronic annotation; ISO sequence orthology

Genes annotated directly (1):
- Acp3 (acid phosphatase 3): enables, IEA; ISO

GO term: thiamine phosphate phosphatase activity
Catalysis of the reaction: thiamine phosphate + H2O = thiamine + phosphate.
Identifier: GO:0042131
Synonyms: thiamin monophosphate phosphatase; thiamin phosphate phosphatase activity; ThMPase
Parent terms: is a phosphatase activity
